Drug targets in DrugBank (Homo sapiens), drug, status and target genes

Edaglitazone (status not stated): PPARG
Efatutazone (status not stated): PPARG
Elafibranor (approved): PPARG, PPARA, PPARD
Englitazone (experimental): PPARG
Ertiprotafib (status not stated): PPARG, PPARA, IKBKB, PTPN1
FK-614 (status not stated): PPARG
Farglitazar (status not stated): PPARG
Fenoprofen (approved): PPARG, PPARA, PTGS2, PTGS1
Flufenamic acid (approved): PPARG, AKR1C3, PPARA, PTGS2, PTGS1, AR
GED-0507-34-Levo (status not stated): PPARG
Imiglitazar (status not stated): PPARG, PPARA
Indeglitazar (experimental): PPARG, PPARA, PPARD, NCOA1
Isoflavone (experimental): PPARG, PPARA
Lanifibranor (status not stated): PPARG, PPARA, PPARD
Leriglitazone (status not stated): PPARG
Lobeglitazone (experimental): PPARG, PPARA
Muraglitazar (status not stated): PPARG, PPARA
Nateglinide (approved): PPARG, ABCC8
Naveglitazar (status not stated): PPARG, PPARA
Netoglitazone (experimental): PPARG
Omega-3 fatty acids (approved, nutraceutical): PPARG, PPARA, SREBF1
Ragaglitazar (status not stated): PPARG, PPARA
Reglitazar (status not stated): PPARG, PPARA
Repaglinide (approved): PPARG, ABCC8, ABCC9, HRH1
Rivoglitazone (experimental): PPARG
Sipoglitazar (status not stated): PPARG, PPARA
Sodelglitazar (status not stated): PPARG, PPARA, PPARD
Tesaglitazar (status not stated): PPARG, PPARA
difluoro(5-{2-[(5-octyl-1H-pyrrol-2-yl-kappaN)methylidene]-2H-pyrrol-5-yl-kappaN}pentanoato)boron (experimental): PPARG
L-Glutamine (approved, nutraceutical): PPAT, CTPS1, GLUL
Ethanesulfonic acid (experimental): PPBP
Pantothenoylaminoethenethiol (experimental): PPCDC
(3r)-1-Acetyl-3-Methylpiperidine (experimental): PPIA
Coumarin 120 (experimental): PPIA, PPIF, HDAC8
Cyclosporine (approved): PPIA, CAMLG, PPP3R2, PPIF, PPP3CA
Ethyl Oxo(Piperidin-1-Yl)Acetate (experimental): PPIA
Sanglifehrin A (experimental): PPIA
Aminolevulinic acid (approved): PPOX, ALAD
9,10-Deepithio-9,10-Didehydroacanthifolicin (experimental): PPP1CC, DUSP1
Calyculin A (experimental): PPP1CC, SLC12A1
